Organism: Mus musculus
Source: Gene Ontology annotations
Aspect: biological process
Evidence codes: IDA direct assay; IEA electronic annotation; IMP mutant phenotype; ISO sequence orthology; ISS sequence or structural similarity

Genes annotated directly (11):
- Apoe (apolipoprotein E): involved in, ISO; IEA
- Atg14 (autophagy related 14): acts upstream of or within, IMP (regulates triglyceride metabolic process) PMID:22992773
- Ces1g (carboxylesterase 1G): acts upstream of or within, IMP PMID:23145182
- Cideb (cell death-inducing DNA fragmentation factor, alpha subunit-like effector B): involved in, IMP PMID:17646209; IDA PMID:19187774
- Gnb3 (guanine nucleotide binding protein (G protein), beta 3): involved in, IEA; ISO
- Lmf1 (lipase maturation factor 1): acts upstream of or within, IMP PMID:17994020; IMP PMID:6857276
- Mboat7 (membrane bound O-acyltransferase domain containing 7): involved in, IMP PMID:32253259; ISS; IEA; ISO
- Pank2 (pantothenate kinase 2): acts upstream of, ISO | involved in, ISO
- Serpina12 (serine (or cysteine) peptidase inhibitor, clade A (alpha-1 antiproteinase, antitrypsin), member 12): acts upstream of or within, IMP PMID:22837305
- Tbl1xr1 (Tbl1x/y related 1): acts upstream of or within, IMP PMID:23499424
- Thrb (thyroid hormone receptor beta): involved in, ISO

Further genes annotated to more specific terms (46):
Abhd5 Acsl5 Apoa4 Apoa5 Apobec1 Apoc1 Apoc2 Apoc3 Apoh C3 Ccnc Cd36 Cdk8 Cidec Cnep1r1 Ctdnep1 Daglb Dgat1 Dgat2 Esr1 Fgf21 Gpam Gpld1 Kat5 Ldlr
Mfsd2a Nr1h2 Nr1h3 Nr1h4 Pak4 Pik3cg Plin1 Plin5 Pnpla2 Ppp1ca Prkaca Rgn Scarb1 Sik1 Sirt1 Slc27a1 Sorl1 Srebf1 Tcf7l2 Thrsp Tmx1

GO term: regulation of triglyceride metabolic process
Any process that modulates the frequency, rate or extent of the chemical reactions and pathways involving triglyceride, any triester of glycerol.
Identifier: GO:0090207
Parent terms: is a regulation of lipid metabolic process
Regulates: regulates triglyceride metabolic process
Child terms with annotated genes: regulation of triglyceride biosynthetic process (25); regulation of triglyceride catabolic process (19); positive regulation of triglyceride metabolic process (29); negative regulation of triglyceride metabolic process (20)
